Organism: Drosophila melanogaster
Source: Alliance of Genome Resources disease annotations
Evidence codes: IEA electronic annotation

Associated genes (1):
- CG31076 (uncharacterized protein): implicated via orthology, IEA based on LRMDA (Hsa)

Disease: oculocutaneous albinism type VII
An oculocutaneous albinism that has material basis in an autosomal recessive mutation of C10orf11 on chromosome 10q22.2-q22.3.
Identifier: DOID:0070100
Synonyms: OCA7; oculocutaneous albinism type 7
Parent terms: is a Nonsyndromic Oculocutaneous Albinism
